microRNA set: KPNA5
Species: Homo sapiens
Database: miEAA, miRTarBase mature

microRNAs (47):
- hsa-let-7a-5p
- hsa-let-7b-5p
- hsa-let-7c-5p
- hsa-let-7d-5p
- hsa-let-7e-5p
- hsa-let-7f-5p
- hsa-let-7g-5p
- hsa-let-7i-5p
- hsa-miR-1305
- hsa-miR-1343-3p
- hsa-miR-155-5p
- hsa-miR-192-5p
- hsa-miR-196a-5p
- hsa-miR-197-3p
- hsa-miR-3074-5p
- hsa-miR-3127-5p
- hsa-miR-3194-3p
- hsa-miR-335-5p
- hsa-miR-376a-2-5p
- hsa-miR-3918
- hsa-miR-3927-3p
- hsa-miR-3977
- hsa-miR-411-5p
- hsa-miR-412-3p
- hsa-miR-4279
- hsa-miR-4432
- hsa-miR-4458
- hsa-miR-4500
- hsa-miR-4502
- hsa-miR-4662a-3p
- hsa-miR-4698
- hsa-miR-499a-5p
- hsa-miR-5001-3p
- hsa-miR-5088-5p
- hsa-miR-511-3p
- hsa-miR-5571-5p
- hsa-miR-576-3p
- hsa-miR-6754-3p
- hsa-miR-6783-3p
- hsa-miR-6801-5p
- hsa-miR-6826-5p
- hsa-miR-6831-5p
- hsa-miR-6832-5p
- hsa-miR-7152-5p
- hsa-miR-760
- hsa-miR-8087
- hsa-miR-98-5p
